# retinitis pigmentosa 33

Organism: Danio rerio
Source: Alliance of Genome Resources disease annotations
Evidence codes: IEA electronic annotation

A retinitis pigmentosa that has material basis in mutation in the SNRNP200 gene on chromosome 2q11.

Associated genes (1):
- snrnp200 (small nuclear ribonucleoprotein 200 (U5)): implicated via orthology, IEA based on BRR2 (Sce), SNRNP200 (Hsa), snrp-200 (Cel)

Identifier: DOID:0110366
Synonyms: RP33; SNRNP200-RELATED CONDITION; SNRNP200-RELATED DISORDERS; SNRNP200-RELATED DOMINANT RETINOPATHY
Parent terms: is a autosomal dominant disease; is a retinitis pigmentosa
